hsa-miR-3605-5p
Homo sapiens, Harmonizome dataset TargetScan Predicted Nonconserved microRNA Targets

Link: http://www.targetscan.org/cgi-bin/targetscan/vert_70/targetscan.cgi?mirg=hsa-miR-3605-5p
Set type: microRNA
Association: target gene-microRNA associations predicted using nonconserved miRNA seed sequences
Measurement: association by computational motif search

Genes (408):
OXA1L, TMEM254, SLC25A48, KRTAP9-2, HMGN3, IGBP1, ZNF678, EIF2AK1, ZNF737, FSD1L, CYP3A4, RBKS, IBSP, ARL6IP6, NUP205, ZSCAN2, GRAMD4, DARS2, ST6GALNAC2, COL8A2, EVI2B, OLFM3, ZNF304, KRTAP9-8, IFT88,
GJB3, NRROS, ADAM12, CD300LD-AS1, UBR2, PSMG4, PCDHGC3, TOE1, CLRN1, APOLD1, PAFAH1B2, DMAC1, RUNX1, RNF152, RHOA, HIGD1A, CYGB, TLR10, SLC35E4, ZNF285, KRTAP9-4, GSTA4, TRPV1, ZWILCH, CLEC2A,
PRKACG, MNS1, KRTAP9-3, MBD3L5, MBD3L4, POLR3A, MBD3L2, GUCY1A1, BHMT2, STAG3L4, SMG7, SLC34A1, FCGR3A, CFAP184, CUX1, SPATA31D4, MBD3L3, SPATA31D3, AGGF1, CYP4F3, KIAA0753, ZNF80, TRMT44, KLK5, ZNF875,
FCGR3B, BCAM, DHRS3, ZNF322, LYRM1, FOXN4, CD36, NOLC1, IRX4, SAMHD1, ENTPD3, DCAF10, KCNK5, MBD2, C18orf54, NUP98, ABCA1, RNF213, HIBADH, TLDC2, NCOR1, MTTP, TRAPPC3L, PCYOX1, ZNF322P1,
POU2F2, BOK, VMP1, WBP2NL, MSX2, CACNA2D4, BMPR2, RWDD2A, NT5C2, GALNT7, CORO7, ZNF324B, HYDIN, ICOS, SUZ12, DIP2B, TBL2, FBXO16, TSEN2, IRAK3, BCAP29, SIPA1L1, KIF1B, SLITRK3, LINC02898,
DNAJC13, DAPK2, ABHD15, CREBZF, RNF24, FBXO34, TXNIP, TMIE, C1QTNF1, THAP11, GOLPH3, RHEBL1, UBL5, FFAR3, RAPH1, CREB1, KLHL36, ZNF813, DHX34, CCDC8, RNF157, B4GALNT3, LUZP4, SYTL4, UBP1,
TNFAIP1, PDE1C, ACP3, MED17, SFTPC, SLC17A5, ASH1L, SOX13, EMC10, C19orf84, UROC1, TUBGCP3, PSMD7, ASB13, GAB4, CARHSP1, RD3, CD320, SHPK, ZMIZ2, RTN3, ZBTB8B, TMEM26, EHMT2, PRODH,
COPZ1, ADAMTS3, VPS33A, HRH1, BRINP3, METTL14, PLEKHA6, TSPAN31, CBFA2T3, TIGIT, ZC3H12B, ADAM22, RFC3, RORC, NDFIP1, SNAPC2, C4BPA, PCSK7, CLMN, PTPRH, TPBG, PDYN, NBPF15, NBPF11, CD8A,
GINS4, INIP, RAB5C, CEP63, SEC22B, TIMM22, SEMA3A, PALMD, IP6K2, ZNF562, TOX2, DESI1, CHST7, STK24, QTRT2, CCDC174, SPATA8, JPH2, PPP2R1B, REEP1, KMT2A, HMOX1, GLCE, ADAMTSL3, GXYLT1,
NUFIP1, SENP8, MAPK9, KDR, BAAT, GMNC, NOTCH3, RNF212, ZAP70, NUDT21, ECHS1, SETD3, LRFN5, NXF2B, STK26, RRP15, FANCA, ABCA9, NBPF3, MRPS2, CBX5, PARD6G, NXF2, SPCS3, STX12,
PGC, SLC2A5, XPNPEP2, GMEB2, NOMO2, NOMO3, SLC6A1, ZBTB11, GUCA1A, EPPIN-WFDC6, TRPC5, DDTL, NOMO1, GPR85, RAD23B, ZNF443, KCNK6, TMEM82, ZNF341, CHMP1A, PROM2, SLC39A11, PBX2, KLHDC10, AMMECR1L,
CDR2, RINT1, LHFPL5, XPO7, NUP214, CCN3, ZC2HC1A, KRTAP17-1, DYNLT1, PLXNA2, ZNF799, CHRM1, NEFL, C8orf33, ADAMTS16, RHOH, TWIST1, ZNF543, CDC16, GGA3, BCKDHA, ALKBH5, CAPZA2, FADS1, IFT54,
WWC1, CCDC9, UBL4B, WNK1, TNS1, SH3RF3, TUSC3, USF3, ADD2, STAT2, ARK2N, SHISA4, METTL9, MRAS, THRAP3, CNGA2, SNAP23, TPP2, KCNK13, PTPN18, SLC9B2, TMEM201, CADPS2, MPV17L2, UBA5,
WNK3, STARD3NL, FLRT2, ZNF548, CD5L, CDK9, HCRTR1, SINHCAF, RPL22L1, DTNA, PDE4DIP, COLGALT2, ADA2, C22orf23, VMA22, CRISP3, ATP2A3, PPP3R2, ZNF561, TMEM67, ABCA3, OOSP2, ITIH5, HSPA6, ADCY1,
N4BP2L2, LDB3, CALCOCO2, GNS, ZNF442, SMIM12, ASRGL1, TIMELESS, PCLO, GGACT, SLC71A2, PBXIP1, TRIM66, SLAMF8, PREPL, MACROH2A1, PPP2R5E, AQP9, STAG3L1, MICAL3, TBC1D3H, BCAN, BAZ2A, UQCR11, DZIP1L,
SOX17, CHTOP, SLC2A14, PXT1, TBC1D3F, CHRM5, MICOS10, IL7, TSEN34, ATP1B2, DLGAP3, NCBP1, TBC1D3C, SLC2A3, SERPINB13, CNST, DDX20, TBC1D3, RANBP10, ITSN2, POLE3, MFSD12, NKD1, GPKOW, ACVRL1,
MCTP2, TRAK1, IL18BP, UGT3A1, GASK1B, MRPL18, RNF122, SLC16A3
